Set: abnormal bone structure
Species: Homo sapiens
Database: Harmonizome dataset HPO Gene-Disease Associations
Description: Any anomaly in the composite material or the layered arrangement of the bony skeleton. (Human Phenotype Ontology, HP_0003330)
Link: http://compbio.charite.de/hpoweb/showterm?id=HP:0003330
Set type: phenotype
Association: gene-phenotype associations by mapping disease genes to disease phenotypes
Measurement: association by data aggregation

Genes (423):
ABCC6, ABCC9, ACVR1, ADAMTS10, ADAMTS2, ADAMTSL2, AGA, AGPAT2, AGPS, AGXT, AIP, AKR1D1, AKT1, ALPL, ALX4, AMER1, ANKH, ANO5, ANOS1, ANTXR1, ANTXR2, AP1S2, APC, AR, ARMC5,
ARSL, ASAH1, ATL3, ATP7A, ATP7B, ATR, ATRIP, AVP, B3GALT6, B3GAT3, B4GALT7, BAAT, BANF1, BAZ1B, BMP1, BMP15, BMPER, BMS1, BRAF, BRCA2, BRIP1, BSCL2, BUB1, BUB1B, BUB3,
CA2, CANT1, CASR, CAV1, CAVIN1, CBS, CCN2, CCN6, CCR6, CD96, CDKL5, CEP152, CEP164, CEP290, CEP57, CHD7, CHRNG, CHST3, CLCN5, CLCN7, CLIP2, COG1, COL10A1, COL1A1, COL1A2,
COL2A1, COL3A1, COL7A1, COL9A3, COMP, COX4I2, CPAP, CRTAP, CTC1, CTDP1, CTNNB1, CTNND2, CTNS, CTSC, CTSK, CYP19A1, CYP27A1, CYP27B1, CYP2R1, DCHS1, DDR2, DHCR24, DHCR7, DKC1, DKK1,
DLX3, DMP1, DUSP6, DYM, EBP, EFEMP2, EHHADH, EIF2AK3, ELN, ELP1, ENPP1, EPHX1, ERCC4, ERCC6, ERCC8, ESR1, EXT1, EXT2, FAH, FAM111A, FAM20C, FANCA, FANCB, FANCC, FANCD2,
FANCE, FANCF, FANCG, FANCI, FANCL, FANCM, FAT4, FBLN5, FBN1, FBN2, FEZF1, FGF17, FGF23, FGF8, FGFR1, FIG4, FKBP10, FKBP14, FLNA, FLNB, FLRT3, FNBP4, FOS, FOXG1, FSHR,
G6PC1, GALNS, GALT, GATA1, GBA1, GGCX, GJA1, GJB2, GJB6, GK, GLA, GLB1, GLE1, GNA11, GNAS, GNPAT, GNPTAB, GNPTG, GORAB, GPC3, GSC, GTF2I, GTF2IRD1, GUSB, HAMP,
HBB, HDAC6, HESX1, HFE, HGD, HGSNAT, HJV, HLA-DRB1, HOXA13, HPGD, HRAS, HS6ST1, HSD17B4, HSD3B7, HSPG2, IDH1, IDH2, IFITM5, IFT122, IFT43, IGF1, IHH, IKBKG, IL17RD, INPPL1,
INVS, IQCB1, IRF5, IRX5, KCNJ1, KCNJ8, KIF1A, KIF22, KISS1R, KLLN, KRAS, LBR, LEMD3, LETM1, LFNG, LIFR, LIMK1, LMNA, LPIN2, LRP4, LRP5, LTBP3, MAFB, MALT1, MATN3,
MBTPS2, MCPH1, MECP2, MGAT2, MGP, MMP1, MMP13, MMP14, MMP2, MPL, MTAP, NAGA, NAGLU, NDN, NELFA, NEU1, NFIX, NHERF1, NHP2, NKX3-2, NOP10, NOTCH2, NOTCH3, NPHP1, NPHP3,
NPHP4, NPR2, NR5A1, NSD2, NSDHL, NSMF, NT5E, NTNG1, NTRK1, OCRL, OFD1, ORC1, ORC6, OSTM1, P3H1, PALB2, PCCA, PCCB, PCNT, PDE11A, PDE8B, PDGFRB, PEPD, PEX1, PEX10,
PEX11B, PEX12, PEX13, PEX14, PEX16, PEX19, PEX2, PEX26, PEX3, PEX5, PEX6, PEX7, PHEX, PHF21A, PHGDH, PIGL, PIGT, PIGV, PIK3CA, PLEKHM1, PLOD1, PLOD2, PLOD3, PLS3, PMM2,
POF1B, POLD1, POLR1C, POLR1D, PORCN, PRDM5, PRKACA, PRKAR1A, PROK2, PROKR2, PSAP, PSAT1, PSMB8, PSMC3IP, PTCH1, PTCH2, PTDSS1, PTEN, PTH1R, PYCR1, RAB3GAP1, RAD51C, RBBP8, RECQL4, RETREG1,
RFC2, RIN2, RMRP, RNU4ATAC, RTEL1, RUNX2, SBDS, SC5D, SCARB2, SCN9A, SDCCAG8, SDHB, SDHC, SDHD, SEC23A, SEMA3A, SEMA3E, SEMA5A, SERPINH1, SETBP1, SGSH, SH3PXD2B, SKI, SLC12A1, SLC17A5,
SLC25A19, SLC26A2, SLC29A3, SLC2A2, SLC34A1, SLC34A3, SLC35D1, SLC37A4, SLC39A13, SLC4A1, SLC7A7, SLCO2A1, SLURP1, SLX4, SMAD3, SMARCAL1, SMOC1, SMPD1, SMS, SNRPN, SNX10, SOST, SOX10, SOX9, SP7,
SPRY4, SQSTM1, STAT3, SUFU, TACR3, TBCE, TBL2, TBXAS1, TCIRG1, TCOF1, TERC, TERT, TGFB1, TGFBR2, THRB, TINF2, TJP2, TMEM165, TNFRSF11A, TNFRSF11B, TNFSF11, TNXB, TREM2, TRIP11, TRMT10A,
TRPS1, TRPV3, TRPV4, TYR, TYROBP, UROS, USB1, VDR, VPS53, WDR11, WDR19, WDR35, WNK1, WNT1, WNT3, WNT3A, WNT7A, WRAP53, WRN, XYLT1, ZBTB20, ZMPSTE24, ZNF469
